Gene list: octopamine CTD 00006425
Species: Homo sapiens
Database: Enrichr library DSigDB
Set type: genes related to a drug: targets, kinase assay hits, perturbation signatures and literature links
Resource: http://tanlab.ucdenver.edu/DSigDB/DSigDBv1.0/

Genes (11):
DRD1 DRD2 TAAR1 SLC6A3 SLC6A2 MAP3K3 F11 ADRB1 ADRB2 SLC6A4 ADRB3
